fatty acid beta-oxidation using acyl-CoA dehydrogenase
Homo sapiens, Gene Ontology annotations

A fatty acid beta-oxidation pathway in which the initial step of each oxidation cycle, which converts an acyl-CoA to a trans-2-enoyl-CoA, is catalyzed by acyl-CoA dehydrogenase; the electrons removed by oxidation pass through the respiratory chain to oxygen and leave H2O as the product. Fatty acid beta-oxidation begins with the addition of coenzyme A to a fatty acid, and ends when only two or three carbons remain (as acetyl-CoA or propionyl-CoA respectively).

Identifier: GO:0033539
Parent terms: is a fatty acid beta-oxidation
Aspect: biological process
Evidence codes: IBA biological aspect of ancestor; IDA direct assay; IEA electronic annotation; IMP mutant phenotype; ISS sequence or structural similarity

Genes annotated directly (11):
- ACAD10 (acyl-CoA dehydrogenase family member 10): involved in, IBA
- ACAD11 (acyl-CoA dehydrogenase family member 11): involved in, IDA PMID:21237683; IBA
- ACADL (acyl-CoA dehydrogenase long chain): involved in, ISS; IBA; IEA
- ACADM (acyl-CoA dehydrogenase medium chain): involved in, IMP PMID:16972171; IDA PMID:1902818; IDA PMID:19224950; IDA PMID:25416781; 3 more
- ACADS (acyl-CoA dehydrogenase short chain): involved in, IDA (occurs in liver; has input pentanoyl-CoA; occurs in liver; has input propionyl-CoA; occurs in liver) PMID:3597357; IBA; IEA
- ACADVL (acyl-CoA dehydrogenase very long chain): involved in, IDA (has input palmitoyl-CoA) PMID:7668252; IMP PMID:9599005; ISS; IEA
- ETFA (electron transfer flavoprotein subunit alpha): involved in, IDA PMID:25416781; IBA
- ETFB (electron transfer flavoprotein subunit beta): involved in, IDA PMID:25416781; IBA; IEA
- ETFDH (electron transfer flavoprotein dehydrogenase): involved in, IMP PMID:17412732
- GCDH (glutaryl-CoA dehydrogenase): involved in, IDA PMID:25416781; IBA
- IVD (isovaleryl-CoA dehydrogenase): involved in, IDA (occurs in liver; has input isovaleryl-CoA; occurs in liver; has input pentanoyl-CoA; occurs in liver) PMID:3597357

Complexes and other annotated entities (1):
- Mitochondrial electron transfer flavoprotein complex: involved in, IDA PMID:25416781
